SIX2 (SIX homeobox 2) (part 1 of 2)
Homo sapiens, GTRD 20.06

Method: at least one ChIP-seq meta-cluster of the factor in the promoter, -1000 to +100 bp from the transcription start site

Bound genes (4895):
A1BG, A2ML1, AAAS, AACS, AACSP1, AADAT, AAGAB, AARSD1, ABAT, ABCA4, ABCB11, ABCB9, ABCC10, ABCC5-AS1, ABCC8, ABCC9, ABHD12, ABHD2, ABI1, ABI2, ABLIM2, ABLIM3, ABR, AC002465.1, AC002511.1,
AC003009.1, AC003092.1, AC003666.1, AC004080.4, AC004147.3, AC004241.4, AC004637.1, AC004817.3, AC004895.1, AC005041.3, AC005042.2, AC005096.1, AC005323.1, AC005323.2, AC005330.1, AC005332.4, AC005355.1, AC005393.1, AC005523.1, AC005606.2, AC005632.3, AC005837.4, AC005920.1, AC006058.3, AC006369.2,
AC006435.1, AC006504.7, AC006511.4, AC006947.1, AC007327.2, AC007405.2, AC007953.1, AC007993.2, AC007996.1, AC008154.2, AC008686.1, AC008852.1, AC009093.2, AC009110.1, AC009120.2, AC009127.1, AC009154.2, AC009269.5, AC009305.1, AC009716.1, AC009975.2, AC010163.1, AC010163.2, AC010273.3, AC010387.1,
AC010487.3, AC010641.1, AC010768.2, AC010894.3, AC010974.1, AC010976.1, AC010997.3, AC011479.3, AC011498.1, AC011518.1, AC011891.2, AC011995.1, AC012404.2, AC012409.1, AC012456.2, AC012555.2, AC013480.1, AC013762.1, AC015712.7, AC015726.1, AC015813.1, AC015909.4, AC015936.2, AC016556.1, AC016700.3,
AC016745.2, AC018552.2, AC018653.3, AC018685.1, AC018697.1, AC018761.1, AC018767.2, AC018832.1, AC019118.2, AC019254.2, AC020559.1, AC020900.1, AC020905.1, AC020980.1, AC022146.2, AC022182.1, AC022447.2, AC022535.1, AC022706.1, AC022778.1, AC022916.1, AC022973.4, AC023389.1, AC023794.5, AC023946.1,
AC024614.2, AC024909.1, AC025259.1, AC025370.1, AC025773.1, AC025810.1, AC026150.3, AC026688.2, AC026991.1, AC027031.1, AC027031.2, AC027287.2, AC027644.3, AC027682.4, AC027804.1, AC034102.3, AC034226.1, AC037486.1, AC040170.1, AC048387.1, AC060234.1, AC064799.2, AC064801.1, AC064805.1, AC064874.1,
AC068389.2, AC068726.1, AC069120.1, AC069234.1, AC073283.2, AC074011.1, AC074212.1, AC078820.1, AC078880.4, AC078980.1, AC079070.1, AC079298.2, AC079313.2, AC079328.2, AC080078.1, AC083801.2, AC084018.1, AC084116.1, AC084871.1, AC087292.1, AC087565.2, AC087623.1, AC087672.1, AC090115.1, AC090198.1,
AC090515.5, AC090692.1, AC090912.3, AC091544.4, AC091588.2, AC091705.1, AC091965.1, AC092354.2, AC092376.1, AC092484.1, AC092611.2, AC092611.3, AC092718.4, AC092747.1, AC092966.1, AC093074.1, AC093083.1, AC093512.1, AC093627.3, AC093725.2, AC093732.1, AC093911.1, AC095050.1, AC096536.2, AC096577.1,
AC096736.1, AC097065.2, AC097173.2, AC097532.2, AC099066.1, AC100823.1, AC100830.2, AC103702.1, AC103810.5, AC104119.1, AC104129.1, AC104316.2, AC104435.2, AC104623.1, AC104779.1, AC105271.1, AC105343.1, AC105398.1, AC106745.1, AC106874.1, AC106875.2, AC107029.2, AC107993.1, AC108704.1, AC108868.2,
AC110285.5, AC111170.1, AC111182.1, AC112721.2, AC113194.1, AC113608.2, AC114271.1, AC115618.1, AC116003.3, AC116456.1, AC118658.1, AC121320.1, AC123595.2, AC124067.1, AC124067.2, AC124067.4, AC124276.1, AC124861.1, AC125494.1, AC125603.1, AC126121.2, AC126773.6, AC127002.2, AC127024.2, AC127496.4,
AC129807.1, AC130343.2, AC130371.1, AC130710.1, AC131210.1, AC134043.2, AC134312.1, AC136628.4, AC137834.2, AC138058.1, AC139887.1, AC144450.1, AC148477.2, AC211433.2, AC233701.1, AC234772.2, AC242426.2, AC242426.3, AC245052.1, ACACB, ACAP1, ACIN1, ACLY, ACP7, ACSF2,
ACSF3, ACSL1, ACSL3, ACSL4, ACSL6, ACSL6-AS1, ACSM2B, ACSM3, ACTA2, ACTA2-AS1, ACTL6A, ACTMAP, ACTN1, ACTN1-DT, ACTN3, ACTR1A, ACTRT3, ACVR1, ACVR2B-AS1, ACVRL1, ACYP2, ADAM12, ADAM28, ADAM33, ADAMTS1,
ADAMTS10, ADAMTS12, ADAMTS15, ADAMTS17, ADAMTS5, ADAMTS9, ADAMTSL1, ADAMTSL2, ADAMTSL5, ADARB2, ADCY4, ADD2, ADD3-AS1, ADGRA2, ADGRB1, ADGRB3, ADGRF1, ADGRG2, ADGRL2, ADGRV1, ADHFE1, ADIPOR1, ADPRHL1, ADRA1A, ADRA1B,
AF001548.1, AF111167.1, AF111169.2, AFAP1, AFAP1L1, AFG2B, AFG3L2, AGAP1, AGAP3, AGBL5, AGO2, AGPAT1, AGPAT3, AGPAT4, AGPS-DT, AGTPBP1, AHCTF1, AHCYL1, AHRR, AIDA, AIFM1, AIFM2, AIMP2, AJ009632.2, AJAP1,
AK5, AK9, AKAP13, AKAP19, AKAP2, AKAP3, AKAP6, AKIRIN2, AKNAD1, AKR1C2, AKT2, AKT3, AL008638.5, AL008721.2, AL009050.1, AL022315.1, AL022323.2, AL022328.1, AL023693.1, AL031118.1, AL031123.2, AL031666.3, AL031674.1, AL031768.1, AL031848.1,
AL033379.1, AL035078.3, AL035250.2, AL035404.2, AL035658.1, AL049539.1, AL049648.1, AL049651.2, AL049748.1, AL049794.2, AL049840.3, AL049840.5, AL109976.1, AL117336.1, AL121580.1, AL121796.1, AL121999.1, AL122035.2, AL122125.1, AL133215.3, AL133268.3, AL133304.2, AL133346.1, AL133445.2, AL135910.1,
AL135924.2, AL136301.1, AL137071.1, AL137078.1, AL138899.1, AL139099.4, AL139288.1, AL139383.1, AL157392.3, AL157392.4, AL157786.1, AL158801.3, AL158835.2, AL160006.1, AL160313.1, AL160411.1, AL161891.1, AL161896.1, AL162151.1, AL162386.2, AL162400.1, AL162464.1, AL162726.1, AL352984.1, AL353811.1,
AL354821.1, AL354824.1, AL354919.1, AL355297.2, AL355482.1, AL356218.1, AL356289.1, AL356753.1, AL357033.3, AL357054.3, AL358115.1, AL358779.1, AL359382.1, AL359397.1, AL359694.2, AL359771.1, AL359880.1, AL359915.1, AL390254.1, AL391069.3, AL392046.1, AL392089.1, AL445623.1, AL445645.1, AL450003.1,
AL512444.1, AL512791.1, AL513327.3, AL589990.1, AL590867.1, AL591686.1, AL591848.3, AL592164.1, AL596244.1, AL606468.1, AL645608.2, AL645941.1, AL663074.1, AL669970.2, AL672277.1, AL683807.2, AL691482.3, AL731566.3, AL731577.1, AL732292.2, AL772337.2, AL928654.2, ALDH1A2, ALDH1L1, ALDH3A1,
ALDH3A2, ALDH6A1, ALDOA, ALG1, ALG10, ALG10B, ALG1L1P, ALG3, ALG6, ALG9, ALOX15, ALPK1, ALPK2-AS1, ALS2, AMER1, AMMECR1, AMOTL1, AMOTL2, AMPD1, AMPD3, ANAPC13, ANAPC5, ANGPT1, ANGPTL4, ANK3,
ANKFY1, ANKH, ANKIB1, ANKRD1, ANKRD11-AS2, ANKRD13A, ANKRD13D, ANKRD22, ANKRD23, ANKRD26P4, ANKRD28, ANKRD37, ANKRD44, ANKRD46, ANKRD55, ANKRD6, ANKRD66, ANKS1B, ANLN, ANO1, ANO2, ANO3, ANO4, ANO7, ANPEP,
ANTXR1, ANXA1, ANXA2, ANXA6, AOPEP, AOX1, AP000547.3, AP000781.1, AP000821.1, AP001021.3, AP001025.1, AP001109.1, AP001178.3, AP001269.4, AP001271.1, AP001625.2, AP001893.3, AP001999.1, AP002360.2, AP003071.4, AP003174.1, AP005120.1, AP005432.1, AP006219.1, AP1B1,
AP2A2, AP3B2, APBB3, APLNR, APLP2, APOBEC3B, APOD, APOL3, APOL4, APPL2, APRG1, AQP4, AQP4-AS1, AQP5, AQP7, ARAP1, ARAP2, ARAP2-AS1, ARB2A, ARFIP2, ARG2, ARHGAP10, ARHGAP11B-DT, ARHGAP15, ARHGAP24,
ARHGAP25, ARHGAP28, ARHGAP5, ARHGAP6, ARHGEF1, ARHGEF28, ARHGEF37, ARHGEF38, ARID1A, ARID1B, ARID5B, ARIH2, ARK2N, ARL14, ARL14EP, ARL15, ARL8B, ARMC1, ARMC8, ARMCX2, ARMH1, ARRDC3, ARRDC4, ARSG, ART5,
ARTN, ASAH1, ASB18, ASB2, ASB4, ASB9, ASCC1, ASIC3, ASPH, ATAD1, ATF2, ATF6B, ATF7IP, ATG101, ATG4B, ATG7, ATIC, ATL2, ATOSA, ATOSB, ATP10D, ATP11A, ATP13A3, ATP1A1, ATP1A2,
ATP2A1, ATP2A1-AS1, ATP2C1, ATP5MC2, ATP5MC3, ATP5MGP3, ATP5PB, ATP5PD, ATP6V0C, ATP6V0D1, ATP6V1D, ATP6V1H, ATP7B, ATP8A1, ATP8B4, ATP9A, ATP9B, ATRX, ATXN10, ATXN2, ATXN7L2, AUTS2, AXIN2, B3GALT5, B3GALT5-AS1,
B4GALNT3, B4GALT6, B4GAT1, B4GAT1-DT, BAALC, BABAM2, BACE2, BACH2, BAIAP2L2, BANF1, BATF2, BAZ2B, BBS4, BCAS3, BCAT1, BCAT2, BCL11A, BCL2L1-AS1, BCL2L13, BCL3, BCL9, BCL9L, BCO1, BCOR, BCR,
BDKRB2, BDNF, BEST1, BET1, BEX3, BEX5, BHLHE40, BHMT2, BICRA, BICRA-AS2, BISPR, BIVM, BLACAT1, BLCAP, BLM, BLNK, BLOC1S5, BLOC1S5-TXNDC5, BLVRA, BLVRB, BMERB1, BMI1, BMP10, BMP3, BMP4,
BMP5, BMP6, BMP7, BMPER, BMPR1A, BNIP3P18, BNIP3P20, BNIP3P22, BNIP3P44, BORCS8, BPNT2, BPTF, BRCA1, BRD2, BRICD5, BRINP1, BRMS1L, BROX, BRWD1, BSCL2, BSN, BSN-DT, BSPRY, BST2, BTBD16,
BTBD9-AS1, BTN2A1, BTN3A3, BTNL8, BTNL9, BTRC, BX284656.2, BX284668.6, BX323046.1, BX470209.1, C10orf71, C10orf90, C11orf52, C11orf58, C11orf96, C12orf56, C12orf60, C12orf75, C13orf42, C14orf132, C19orf53, C1orf232, C1orf54, C1QTNF7, C1QTNF7-AS1,
C1QTNF9, C1RL, C20orf141, C22orf31, C2CD2L, C2CD4A, C2orf80, C2orf92, C3orf80, C3orf85, C4orf51, C5, C5AR1, C5orf58, C6orf141, C6orf52, C8orf76, C9orf152, CA12, CA2, CA3, CABLES1, CABP1, CABP2, CABYR,
CACHD1, CACNA1A, CACNA2D3, CACNA2D4, CACNB3, CACNB4, CACUL1, CADM1, CADPS, CALCA, CALCB, CALCOCO2, CALCRL, CALM2, CALM3, CALML4, CALML5, CALR, CAMK1, CAMK2B, CAMK2D, CAP1, CAPN6, CAPN8, CAPRIN2,
CARD10, CARF, CARM1, CARMIL1, CARS2, CASC11, CASC18, CASC2, CAST, CASTOR3P, CATSPER2P1, CATSPER4, CBFB, CBR4, CBY3, CCAR1, CCDC102A, CCDC102B, CCDC110, CCDC137P1, CCDC142, CCDC157, CCDC159, CCDC162P, CCDC175,
CCDC186, CCDC196, CCDC28B, CCDC30, CCDC6, CCDC74BP1, CCDC8, CCDC80, CCDC82, CCDC85C, CCDC89, CCDC91, CCDC92B, CCDC97, CCDC9B, CCK, CCKBR, CCL15, CCM2, CCN2, CCN4, CCNA2, CCND2, CCNG2, CCNL1,
CCNY, CCPG1, CCR9, CCZ1B, CD101-AS1, CD109, CD300LG, CD36, CD46P1, CD48, CD58, CDC37, CDC42BPB, CDC42EP3, CDCP2, CDH10, CDH12, CDH2, CDH2-AS1, CDH3-AS1, CDH4, CDK12, CDK15, CDK18, CDK7,
CDKAL1, CDKL1, CDKL5, CDKN1C, CDKN2B-AS1, CEACAM16-AS1, CEBPB, CECR2, CELF1, CELF2-AS2, CEMIP, CENPH, CENPS, CENPS-CORT, CENPT, CEP164P1, CEP192, CEP350, CEP72, CEP76, CEP83, CEP85, CEP85L, CEP89, CERS6-AS1,
CETN3, CFAP100, CFAP144, CFAP161, CFAP20, CFAP20DC, CFAP221, CFAP251, CFAP44, CFAP91, CFI, CFLAR, CGB7, CHAC1, CHAC2, CHCHD3, CHD1, CHD4, CHD5, CHD7, CHD8, CHD9, CHDH, CHGA, CHID1,
CHN1, CHPF, CHRAC1, CHRM5, CHRNA1, CHRNA10, CHRNA9, CHRND, CHRNE, CHRNG, CHST2, CHST4, CHST8, CHSY1, CHURC1, CHURC1-FNTB, CIBAR1-DT, CILP, CIPC, CISD3, CISH, CITED2, CKLF-CMTM1, CKM, CLASP1,
CLCN3P1, CLCN6, CLCNKB, CLDN10-AS1, CLDN11, CLDN14-AS1, CLDN4, CLDN9, CLEC3B, CLIC1, CLIP1, CLIP3, CLIP4, CLMB, CLMN, CLN8, CLPSL2, CLRN2, CLSPN, CLSTN3, CLXN, CMARR, CMC1, CMIP, CMTM4,
CMTM7, CMYA5, CNEP1R1, CNIH3, CNIH3-AS2, CNKSR2, CNKSR3, CNOT10, CNOT12, CNOT8, CNTLN, CNTN2, CNTN5, CNTNAP2, COA4, COBLL1, COG1, COL11A1, COL13A1, COL17A1, COL18A1-AS2, COL1A1, COL20A1, COL24A1, COL28A1,
COL2A1, COL5A1, COL6A3, COL9A1, COL9A2, COLQ, COMMD10, COMMD3, COMMD3-BMI1, COPS2, COPS4, COPS5, COPS7B, COPS8, COPZ1, COQ5, COQ8B, CORIN-AS1, CORO1B, CORO2A, COX6B1, COX6CP7, COX7A2L, COX8CP1, CP,
CPA1, CPAMD8, CPEB3, CPED1, CPM, CPN1, CPNE4, CPNE8, CPO, CPS1, CPSF3, CPSF4, CPT1A, CPZ, CR1L, CRABP1, CRABP2, CRACDL, CRB3P1, CRBN, CRCP, CREB3L2-AS1, CREB3L4, CREB5, CRELD1,
CREM, CRIP2, CRIP3, CRIPTO, CRK, CRMP1, CRTAC1, CRTC3, CRX, CRY1, CRYAB, CRYBG2, CRYGEP, CSAD, CSDC2, CSDE1, CSF2RA, CSF3R, CSGALNACT1, CSMD2, CSMD3, CSNK1A1, CSNK1G1, CSNK2A2, CSPG4,
CSPG4P13, CSPP1, CSRNP3, CSRP2, CST5, CSTB, CSTP2, CT69, CTBP1, CTBP2, CTDSP2, CTHRC1, CTIF, CTNNA1, CTNNA2, CTNNBL1, CTNND2, CTSD, CTSV, CTTNBP2, CTXN3, CTXND2, CUEDC1, CUL3, CWC27,
CWF19L2, CX3CR1, CXCL12, CXCL16, CXXC1, CXXC4-AS1, CXXC5, CYB5A, CYB5R2, CYFIP1, CYFIP2, CYLD, CYP19A1, CYP27A1, CYP2S1, CYP4B1, CYP4F22, CYP51A1, CYSLTR1, CYTH2, CYTH3, CYTIP, CYYR1, CYYR1-AS1, DAAM1,
DAAM2, DAB2, DAB2IP, DACH1, DACT1, DACT3-AS1, DAG1, DALRD3, DAO, DAP3, DAPK1, DAPK2, DARS1, DAXX, DAZAP1, DCAF11, DCAF4, DCAF5, DCAF8, DCAF8-DT, DCLRE1C, DCN, DCSTAMP, DCTN1, DCUN1D2,
DDAH1, DDHD1, DDI1, DDIAS, DDIT4, DDN, DDR1, DDX11, DDX17, DDX18, DDX23, DDX24, DDX4, DDX60, DECR2, DEF6, DENND1A, DENND2B, DENND3, DENND5B, DEPDC1, DEPDC1B, DEPDC7, DEPTOR, DERL1,
DFFA, DGKB, DGKD, DGKZ, DGLUCY, DHCR7, DHFR2, DHODH, DHPS, DHRS13, DHRS2, DHRS7, DHRS7C, DHTKD1, DHX35, DHX36, DHX37, DHX58, DHX8, DIAPH1, DIAPH2, DIAPH3, DICER1, DICER1-AS1, DIO3,
DIO3OS, DIP2B, DIP2C, DIP2C-AS1, DIPK2A, DIS3, DIS3L2, DKK2, DLC1, DLEU2, DLG1, DLG2, DLG5, DLGAP1-AS6, DMKN, DMRT1, DNAAF1, DNAAF5, DNAH11, DNAH12, DNAH14, DNAH17, DNAH2, DNAH3, DNAH7,
DNAJB12, DNAJB4, DNAJB5P1, DNAJC11, DNAJC13, DNAJC16, DNAJC18, DNAJC2, DNAJC24, DNAJC27-AS1, DNAJC5B, DNAJC6, DNAJC7, DNAJC9, DNAJC9-AS1, DNASE1L3, DNM2, DNMT1, DNMT3A, DOCK4, DOK1, DOP1A, DPF3, DPH5-DT, DPP10,
DPP8, DPPA4, DRAM1, DRC1, DRC2, DRC3, DRC4, DRC7, DRC8, DRD3, DROSHA, DSCAM-AS1, DSCAM-IT1, DSCC1, DSE, DST, DTHD1, DTNA, DTNB, DUSP10, DUSP14, DUSP3, DUSP6, DUX4L26, DYM,
DYRK2, DYSF, DYTN, DZIP1, DZIP1L, EAPP, EARS2, EBF2, ECE1, ECHDC1, EDEM1, EDRF1, EDRF1-DT, EEF1A1, EEF1A1P35, EEF1G, EEPD1, EFHD1, EFNA1, EFR3A, EFS, EGFLAM, EGLN2, EGLN3, EHBP1,
EHMT1, EIF1, EIF1AD, EIF2B4, EIF2D, EIF2S1, EIF3M, EIF4A2, EIF4G3, ELAPOR2, ELAVL2, ELAVL4, ELAVL4-AS1, ELF1, ELF3, ELK3, ELK4, ELMOD3, ELOCP18, ELOVL2-AS1, ELP3, ELSPBP1, EMB, EMG1, EMG1-1,
EMILIN2, EML1, EML2, EML4-AS1, ENAH, ENC1, ENG, ENO4, ENOSF1, ENPEP, ENPP6, ENSG00000064489, ENSG00000115239, ENSG00000116957, ENSG00000120341, ENSG00000131885, ENSG00000139656, ENSG00000144455, ENSG00000146147, ENSG00000163156, ENSG00000170919, ENSG00000177822, ENSG00000179082, ENSG00000180867, ENSG00000181355,
ENSG00000184012, ENSG00000184220, ENSG00000186448, ENSG00000186493, ENSG00000187695, ENSG00000188477, ENSG00000196295, ENSG00000196951, ENSG00000197692, ENSG00000197943, ENSG00000198106, ENSG00000198948, ENSG00000201583, ENSG00000202360, ENSG00000204060, ENSG00000204422, ENSG00000205414, ENSG00000205433, ENSG00000205622, ENSG00000206168, ENSG00000211829, ENSG00000213189, ENSG00000213204, ENSG00000213724, ENSG00000213857,
ENSG00000213904, ENSG00000213981, ENSG00000214145, ENSG00000214772, ENSG00000215296, ENSG00000215367, ENSG00000215440, ENSG00000215720, ENSG00000215878, ENSG00000215905, ENSG00000217585, ENSG00000217653, ENSG00000218428, ENSG00000218902, ENSG00000219159, ENSG00000219298, ENSG00000219622, ENSG00000220725, ENSG00000221031, ENSG00000221857, ENSG00000223398, ENSG00000223455, ENSG00000223457, ENSG00000223544, ENSG00000223847,
ENSG00000223869, ENSG00000223897, ENSG00000224027, ENSG00000224235, ENSG00000224277, ENSG00000224358, ENSG00000224361, ENSG00000224447, ENSG00000224547, ENSG00000224579, ENSG00000224719, ENSG00000224856, ENSG00000224896, ENSG00000224933, ENSG00000224968, ENSG00000225046, ENSG00000225066, ENSG00000225156, ENSG00000225165, ENSG00000225182, ENSG00000225329, ENSG00000225387, ENSG00000225511, ENSG00000225561, ENSG00000225670,
ENSG00000225727, ENSG00000225774, ENSG00000225885, ENSG00000225975, ENSG00000226072, ENSG00000226242, ENSG00000226507, ENSG00000226536, ENSG00000226756, ENSG00000226856, ENSG00000226900, ENSG00000226912, ENSG00000226945, ENSG00000226968, ENSG00000226989, ENSG00000227014, ENSG00000227028, ENSG00000227036, ENSG00000227173, ENSG00000227177, ENSG00000227245, ENSG00000227271, ENSG00000227482, ENSG00000227491, ENSG00000227540,
ENSG00000227543, ENSG00000227710, ENSG00000227755, ENSG00000227945, ENSG00000228036, ENSG00000228044, ENSG00000228108, ENSG00000228261, ENSG00000228289, ENSG00000228404, ENSG00000228430, ENSG00000228506, ENSG00000228639, ENSG00000228657, ENSG00000228685, ENSG00000228695, ENSG00000228721, ENSG00000228737, ENSG00000228750, ENSG00000228782, ENSG00000228814, ENSG00000228847, ENSG00000228872, ENSG00000228941, ENSG00000228956,
ENSG00000229334, ENSG00000229358, ENSG00000229668, ENSG00000229694, ENSG00000229918, ENSG00000229975, ENSG00000230024, ENSG00000230121, ENSG00000230201, ENSG00000230385, ENSG00000230515, ENSG00000230612, ENSG00000230821, ENSG00000231120, ENSG00000231170, ENSG00000231304, ENSG00000231335, ENSG00000231417, ENSG00000231441, ENSG00000231529, ENSG00000231533, ENSG00000231643, ENSG00000231684, ENSG00000232046, ENSG00000232073,
ENSG00000232334, ENSG00000232352, ENSG00000232446, ENSG00000232518, ENSG00000232599, ENSG00000232608, ENSG00000233044, ENSG00000233047, ENSG00000233367, ENSG00000233491, ENSG00000233492, ENSG00000233547, ENSG00000233583, ENSG00000233613, ENSG00000233644, ENSG00000233673, ENSG00000233730, ENSG00000233766, ENSG00000233806, ENSG00000233928, ENSG00000234060, ENSG00000234076, ENSG00000234304, ENSG00000234323, ENSG00000234567,
ENSG00000234678, ENSG00000234862, ENSG00000235084, ENSG00000235141, ENSG00000235148, ENSG00000235166, ENSG00000235609, ENSG00000235645, ENSG00000235698, ENSG00000235944, ENSG00000236008, ENSG00000236035, ENSG00000236200, ENSG00000236208, ENSG00000236255, ENSG00000236533, ENSG00000236555, ENSG00000236890, ENSG00000236894, ENSG00000236963, ENSG00000237090, ENSG00000237154, ENSG00000237276, ENSG00000237301, ENSG00000237418,
ENSG00000237453, ENSG00000237493, ENSG00000237530, ENSG00000237557, ENSG00000237669, ENSG00000237728, ENSG00000237923, ENSG00000238045, ENSG00000238138, ENSG00000239203, ENSG00000239218, ENSG00000239622, ENSG00000239969, ENSG00000240050, ENSG00000240673, ENSG00000240793, ENSG00000240875, ENSG00000241022, ENSG00000241228, ENSG00000241397, ENSG00000241690, ENSG00000242073, ENSG00000242136, ENSG00000242147, ENSG00000242162,
ENSG00000242687, ENSG00000242729, ENSG00000244062, ENSG00000244286, ENSG00000244358, ENSG00000244619, ENSG00000245281, ENSG00000245322, ENSG00000245552, ENSG00000245768, ENSG00000247199, ENSG00000247699, ENSG00000248222, ENSG00000248231, ENSG00000248238, ENSG00000248278, ENSG00000248626, ENSG00000248821, ENSG00000248949, ENSG00000249069, ENSG00000249112, ENSG00000249206, ENSG00000249332, ENSG00000249407, ENSG00000249743,
ENSG00000250061, ENSG00000250195, ENSG00000250247, ENSG00000250322, ENSG00000250362, ENSG00000250522, ENSG00000250629, ENSG00000250654, ENSG00000250770, ENSG00000250815, ENSG00000250971, ENSG00000251011, ENSG00000251151, ENSG00000251171, ENSG00000251209, ENSG00000251276, ENSG00000251309, ENSG00000251396, ENSG00000251445, ENSG00000251523, ENSG00000251535, ENSG00000251552, ENSG00000251670, ENSG00000251844, ENSG00000253072,
ENSG00000253111, ENSG00000253135, ENSG00000253178, ENSG00000253269, ENSG00000253271, ENSG00000253379, ENSG00000253549, ENSG00000253552, ENSG00000253553, ENSG00000253630, ENSG00000253688, ENSG00000253817, ENSG00000253821, ENSG00000253894, ENSG00000254067, ENSG00000254111, ENSG00000254275, ENSG00000254313, ENSG00000254456, ENSG00000254594, ENSG00000254670, ENSG00000254842, ENSG00000254854, ENSG00000254879, ENSG00000254906,
ENSG00000254979, ENSG00000255054, ENSG00000255073, ENSG00000255094, ENSG00000255144, ENSG00000255265, ENSG00000255267, ENSG00000255286, ENSG00000255299, ENSG00000255370, ENSG00000255471, ENSG00000255552, ENSG00000255663, ENSG00000255727, ENSG00000255958, ENSG00000256155, ENSG00000256206, ENSG00000256280, ENSG00000256637, ENSG00000256725, ENSG00000256837, ENSG00000256927, ENSG00000256948, ENSG00000257169, ENSG00000257415,
ENSG00000257643, ENSG00000257668, ENSG00000257681, ENSG00000257835, ENSG00000258086, ENSG00000258179, ENSG00000258404, ENSG00000258582, ENSG00000258592, ENSG00000258623, ENSG00000258690, ENSG00000258691, ENSG00000258741, ENSG00000258765, ENSG00000258955, ENSG00000258957, ENSG00000258970, ENSG00000258998, ENSG00000259039, ENSG00000259115, ENSG00000259136, ENSG00000259164, ENSG00000259280, ENSG00000259304, ENSG00000259370,
ENSG00000259378, ENSG00000259409, ENSG00000259430, ENSG00000259459, ENSG00000259467, ENSG00000259572, ENSG00000259591, ENSG00000259595, ENSG00000259650, ENSG00000259664, ENSG00000259750, ENSG00000259784, ENSG00000259833, ENSG00000259918, ENSG00000259929, ENSG00000260057, ENSG00000260123, ENSG00000260173, ENSG00000260403, ENSG00000260430, ENSG00000260479, ENSG00000260650, ENSG00000260657, ENSG00000260668, ENSG00000260927,
ENSG00000261047, ENSG00000261439, ENSG00000261863, ENSG00000262322, ENSG00000263013, ENSG00000263017, ENSG00000263082, ENSG00000263096, ENSG00000263293, ENSG00000263917, ENSG00000264345, ENSG00000266048, ENSG00000266149, ENSG00000266256, ENSG00000266373, ENSG00000266604, ENSG00000266910, ENSG00000266913, ENSG00000266989, ENSG00000267001, ENSG00000267002, ENSG00000267166, ENSG00000267245, ENSG00000267287, ENSG00000267375,
ENSG00000267395, ENSG00000267402, ENSG00000267426, ENSG00000267446, ENSG00000267452, ENSG00000267591, ENSG00000267692, ENSG00000267986, ENSG00000268153, ENSG00000268455, ENSG00000268744, ENSG00000269019, ENSG00000269476, ENSG00000269514, ENSG00000269755, ENSG00000270160, ENSG00000270282, ENSG00000270412, ENSG00000270681, ENSG00000270750, ENSG00000270849, ENSG00000270859, ENSG00000271086, ENSG00000271192, ENSG00000271198,
ENSG00000271343, ENSG00000271418, ENSG00000271536, ENSG00000271625, ENSG00000271631, ENSG00000271749, ENSG00000271874, ENSG00000271918, ENSG00000272053, ENSG00000272135, ENSG00000272162, ENSG00000272446, ENSG00000272647, ENSG00000272692, ENSG00000272801, ENSG00000272989, ENSG00000273049, ENSG00000273167, ENSG00000273297, ENSG00000273407, ENSG00000273433, ENSG00000273618, ENSG00000273654, ENSG00000273674, ENSG00000273677,
ENSG00000273812, ENSG00000273961, ENSG00000274396, ENSG00000274414, ENSG00000274500, ENSG00000274605, ENSG00000274740, ENSG00000274864, ENSG00000275011, ENSG00000275106, ENSG00000275387, ENSG00000275630, ENSG00000275688, ENSG00000275693, ENSG00000276189, ENSG00000276418, ENSG00000276496, ENSG00000276528, ENSG00000276718, ENSG00000276771, ENSG00000277269, ENSG00000277653, ENSG00000277757, ENSG00000277831, ENSG00000278029,
ENSG00000278045, ENSG00000278072, ENSG00000278180, ENSG00000278334, ENSG00000278572, ENSG00000278822, ENSG00000278891, ENSG00000278905, ENSG00000278966, ENSG00000278991, ENSG00000278998, ENSG00000279036, ENSG00000279046, ENSG00000279129, ENSG00000279160, ENSG00000279176, ENSG00000279187, ENSG00000279201, ENSG00000279221, ENSG00000279233, ENSG00000279235, ENSG00000279259, ENSG00000279275, ENSG00000279281, ENSG00000279306,
ENSG00000279315, ENSG00000279346, ENSG00000279362, ENSG00000279368, ENSG00000279407, ENSG00000279425, ENSG00000279497, ENSG00000279526, ENSG00000279581, ENSG00000279621, ENSG00000279625, ENSG00000279631, ENSG00000279650, ENSG00000279656, ENSG00000279725, ENSG00000279741, ENSG00000279752, ENSG00000279775, ENSG00000279814, ENSG00000279821, ENSG00000279842, ENSG00000279859, ENSG00000279878, ENSG00000279884, ENSG00000279910,
ENSG00000279929, ENSG00000279935, ENSG00000279939, ENSG00000280000, ENSG00000280003, ENSG00000280032, ENSG00000280086, ENSG00000280098, ENSG00000280156, ENSG00000280187, ENSG00000280231, ENSG00000280254, ENSG00000280255, ENSG00000280284, ENSG00000280303, ENSG00000280310, ENSG00000280311, ENSG00000280321, ENSG00000280329, ENSG00000280331, ENSG00000280338, ENSG00000280357, ENSG00000280394, ENSG00000280426, ENSG00000280530,
ENSG00000280560, ENSG00000280987, ENSG00000280991, ENSG00000281039, ENSG00000281282, ENSG00000281472, ENSG00000282381, ENSG00000282897, ENSG00000283084, ENSG00000283108, ENSG00000283162, ENSG00000283228, ENSG00000283251, ENSG00000283310, ENSG00000283460, ENSG00000283467, ENSG00000283485, ENSG00000283549, ENSG00000283618, ENSG00000283619, ENTHD1, ENTPD5, ENTPD6, ENTREP1, EOLA1,
EOLA1-DT, EP300, EPAS1, EPB41, EPB41L1, EPB41L2, EPB41L3, EPB41L4A, EPB41L5, EPC1, EPCIP-AS1, EPDR1, EPHA4, EPHA7, EPHB1, EPHB3, EPHX1, EPHX4, EPN3, EPS15, ERAP1, ERCC1, ERI1, ERI3-IT1, ERICH1,
ESPL1, ESPN, ESRRG, ESYT1, ETFA, ETFDH, ETHE1, ETV1, ETV4, ETV6, EVC, EVL, EWSR1, EXOC4, EXOC6B, EXOSC2, EXOSC7, EXOSC9, EXPH5, F2RL1, F2RL2, FAAH, FAAH2, FAAP24, FABP12,
FABP2, FADS1, FADS2, FAH, FAIM2, FAM107A, FAM107B, FAM110B, FAM120B, FAM135B, FAM13A, FAM13C, FAM151B, FAM151B-DT, FAM168A, FAM169BP, FAM184B, FAM193A, FAM20C, FAM221A, FAM228B, FAM234A, FAM240B, FAM240C, FAM53B,
FAM81A, FAM86B3P, FAN1, FANCB, FANCG, FANK1, FAP, FAR1, FARP1, FARP1-AS1, FAS, FASTKD4, FAT1, FAXDC2, FBF1, FBLN1, FBLN5, FBN1, FBN1-DT, FBRS, FBRSL1, FBXL13, FBXL17, FBXL19, FBXO11,
FBXO17, FBXO36, FBXO38, FBXW7, FCF1P10, FEM1A, FEM1AP3, FES, FEZ2, FGF10, FGF12, FGF23, FGF5, FGF6, FGF7, FGF8, FGFBP1, FGFR1, FGFR2, FGGY, FH, FHAD1-AS1, FHIP1A, FHIP1A-DT, FHL1P1,
FIBIN, FIGN, FILIP1, FKBP10, FKBP1A, FKBP5, FLII, FLNB, FLNB-AS1, FLRT3, FLT4, FMN1, FMNL3, FMO1, FMO5, FMO6P, FN1, FNBP4, FNDC11, FNDC3B, FNTB, FOLR2, FOXB1, FOXD2-AS1, FOXE1
